thrombocytopenia
Rattus norvegicus, Alliance of Genome Resources disease annotations

A blood platelet disease that is characterized by low a platelet count in the blood.

Identifier: DOID:1588
Synonyms: thrombocytopenias; thrombopenia; thrombopenias
Parent terms: is a blood platelet disease
Child terms with annotated genes: MYH-9 related disease (4); congenital disorder of glycosylation Ix (1); congenital amegakaryocytic thrombocytopenia (2); platelet-type bleeding disorder 17 (1); platelet-type bleeding disorder 15 (1); IVIC syndrome (1); Jacobsen Syndrome (3); X-linked thrombocytopenia with beta-thalassemia (1); acquired thrombocytopenia (12); thrombocytopenia-absent radius syndrome (1); thrombocytopenia due to platelet alloimmunization (4); Thrombotic Microangiopathies (49); Isolated Macrothrombocytopenia (9)
Evidence codes: IDA direct assay; IEA electronic annotation; IEP expression pattern; IMP mutant phenotype

Associated genes (64):
- Tuba3a (tubulin, alpha 3A): implicated via orthology, IEA based on TUB1 (Sce), TUB3 (Sce)
- Fli1 (Fli-1 proto-oncogene, ETS transcription factor): implicated via orthology, IEA based on FLI1 (Hsa)
- Tbxa2r (thromboxane A2 receptor): implicated, IMP PMID:2528013
- Vwf (von Willebrand factor): marker via orthology, IEA based on VWF (Hsa)
- Cyct (cytochrome c, testis): implicated via orthology, IEA based on CYC1 (Sce)
- Tuba1c (tubulin, alpha 1C): implicated via orthology, IEA based on TUB1 (Sce), TUB3 (Sce)
- Itga2b (integrin subunit alpha 2b): implicated via orthology, IEA based on ITGA2B (Hsa)
- Cycs (cytochrome c, somatic): implicated via orthology, IEA based on CYC1 (Sce), CYCS (Hsa)
- Gp6 (glycoprotein 6): marker via orthology, IEA based on GP6 (Hsa)
- Myh9 (myosin, heavy chain 9): implicated via orthology, IEA based on MYH9 (Hsa)
- Tuba1b (tubulin, alpha 1B): implicated via orthology, IEA based on TUB1 (Sce), TUB3 (Sce)
- Cycs-ps9 (cytochrome c, somatic, pseudogene 9): implicated via orthology, IEA based on CYC1 (Sce), CYCS (Hsa)
- Mbl2 (mannose binding lectin 2): implicated via orthology, IEA based on MBL2 (Hsa)
- Gata1 (GATA binding protein 1): implicated via orthology, IEA based on GATA1 (Hsa), Gata1 (Mmu)
- Tuba8 (tubulin, alpha 8): implicated via orthology, IEA based on TUB1 (Sce)
- Thpol1 (thrombopoietin like 1): implicated via orthology, IEA based on THPO (Hsa), thpo (Dre)
- Fcgr2al1 (Fc gamma receptor 2A like 1): implicated via orthology, IEA based on FCGR2A (Hsa)
- Ccl12 (C-C motif chemokine ligand 12): implicated via orthology, IEA based on CCL2 (Hsa)
- C3 (complement C3): implicated, IDA PMID:11532096
- Nos2 (nitric oxide synthase 2): marker, IEP PMID:10908153
- Itpa (inosine triphosphatase): implicated via orthology, IEA based on ITPA (Hsa)
- Tuba4a (tubulin, alpha 4A): implicated via orthology, IEA based on TUB1 (Sce), TUB3 (Sce)
- Rap1b (RAP1B, member of RAS oncogene family): implicated via orthology, IEA based on RAP1B (Hsa)
- F3 (coagulation factor III, tissue factor): implicated via orthology, IEA based on F3 (Hsa)
- Tubal3 (tubulin, alpha-like 3): implicated via orthology, IEA based on TUB1 (Sce), TUB3 (Sce)
- Dbr1 (debranching RNA lariats 1): implicated via orthology, IEA based on DBR1 (Hsa)
- Was (WASP actin nucleation promoting factor): implicated via orthology, IEA based on WAS (Hsa)
- Fgg (fibrinogen gamma chain): marker via orthology, IEA based on FGG (Hsa)
- Tuba1a (tubulin, alpha 1A): implicated via orthology, IEA based on TUB1 (Sce), TUB3 (Sce)
- Itga2 (integrin subunit alpha 2): implicated via orthology, IEA based on ITGA2 (Hsa)
- Adamts13 (ADAM metallopeptidase with thrombospondin type 1 motif, 13): implicated, IMP PMID:41915891; IMP (Adamts13<em1Soar>) PMID:41915891 | implicated via orthology, IEA based on ADAMTS13 (Hsa)
- Mpl (MPL proto-oncogene, thrombopoietin receptor): marker, IEP PMID:15670044 | implicated via orthology, IEA based on MPL (Hsa)
- Gale (UDP-galactose-4-epimerase): implicated via orthology, IEA based on GAL10 (Sce), GALE (Hsa)
- Ptprj (protein tyrosine phosphatase, receptor type, J): implicated via orthology, IEA based on PTPRJ (Hsa), ptprja (Dre)
- Tuba1a-ps1 (tubulin, alpha 1A, pseudogene 1): implicated via orthology, IEA based on TUB1 (Sce), TUB3 (Sce)
- Brip1 (BRCA1 interacting DNA helicase 1): implicated via orthology, IEA based on BRIP1 (Hsa)
- Zrsr2 (zinc finger (CCCH type), RNA binding motif and serine/arginine rich 2): implicated via orthology, IEA based on ZRSR2 (Hsa)
- Ikzf5 (IKAROS family zinc finger 5): implicated via orthology, IEA based on IKZF5 (Hsa)
- F7 (coagulation factor VII): implicated via orthology, IEA based on F7 (Hsa)
- Mastl (microtubule associated serine/threonine kinase-like): implicated via orthology, IEA based on MASTL (Hsa)
- Cycsl2 (cytochrome c, somatic like 2): implicated via orthology, IEA based on CYC1 (Sce), CYCS (Hsa)
- Ifnl3 (interferon, lambda 3): implicated via orthology, IEA based on IFNL3 (Hsa)
- Etv6 (ETS variant transcription factor 6): implicated via orthology, IEA based on ETV6 (Hsa)
- Mthfr (methylenetetrahydrofolate reductase): implicated via orthology, IEA based on MTHFR (Hsa)
- Tnf (tumor necrosis factor): marker via orthology, IEA based on TNF (Hsa) | implicated via orthology, IEA based on TNF (Hsa)
- Src (SRC proto-oncogene, non-receptor tyrosine kinase): implicated via orthology, IEA based on SRC (Hsa)
- Fyb1 (FYN binding protein 1): implicated via orthology, IEA based on FYB1 (Hsa)
- Fga (fibrinogen alpha chain): implicated, IMP PMID:2005585
- Fcgr2a (Fc gamma receptor 2A): implicated via orthology, IEA based on FCGR2A (Hsa)
- Ccl2 (C-C motif chemokine ligand 2): implicated via orthology, IEA based on CCL2 (Hsa)
- Il10 (interleukin 10): implicated via orthology, IEA based on IL10 (Hsa) | marker via orthology, IEA based on IL10 (Hsa)
- Itgb3 (integrin subunit beta 3): implicated via orthology, IEA based on ITGB3 (Hsa)
- Zrsr2-ps1 (zinc finger (CCCH type), RNA binding motif and serine/arginine rich 2, pseudogene 1): implicated via orthology, IEA based on ZRSR2 (Hsa)
- Cpb2 (carboxypeptidase B2): implicated via orthology, IEA based on CPB2 (Hsa)
- Cfh (complement factor H): implicated via orthology, IEA based on CFH (Hsa)
- Gne (glucosamine (UDP-N-acetyl)-2-epimerase/N-acetylmannosamine kinase): implicated via orthology, IEA based on GNE (Hsa)
- Cfi (complement factor I): implicated via orthology, IEA based on CFI (Hsa)
- Cycsl3 (cytochrome c, somatic like 3): implicated via orthology, IEA based on CYC1 (Sce)
- Il6 (interleukin 6): marker via orthology, IEA based on IL6 (Hsa)
- Actb (actin, beta): implicated via orthology, IEA based on ACTB (Hsa)
- Ankrd26 (ankyrin repeat domain 26): implicated via orthology, IEA based on ANKRD26 (Hsa)
- Tuba3b (tubulin, alpha 3B): implicated via orthology, IEA based on TUB1 (Sce), TUB3 (Sce)
- Nos3 (nitric oxide synthase 3): marker, IEP PMID:10908153
- Il1b (interleukin 1 beta): implicated via orthology, IEA based on IL1B (Hsa)

Further genes annotated to more specific terms (63):
Gfi1b, Tubb2b, C1galt1c1, Fez2, Tubb1, Mir130a, Il1a, Pecam1, Cd46, Plat, Tubb6, Gstm2, Myh10, Pla2g7, Ptpn22, Sall4, Myh14, Cd36, Fas, Gp1ba, Mir409, F2, Rbm8a, Cd40, Thbd,
Cfb, Myh11, Actn1, Alb, Jam3, Cd40lg, Il4, Tgfb1, Fcgr3a, RT1-Db2, Dpyd, RT1-Db1, Tubb4b, Fez1, Pf4, Abcc2, Il2, RT1-Bb, Tubb2a, Il18, Tubb3, Cfhr2l1, Fcgr2b, Dnmt3a, Tubb5,
Tfpi, Stt3b, Cfhr1, Gstm1, Cd86, Hp, Cd46l1, Dnmt3b, Proc, Tubb4a, Il1rn, RT1-B, Il1rl1
